Organism: Homo sapiens
Source: DoRothEA, low-confidence levels D and E
Confidence scale: A (highest, curated) to E (lowest, predicted from motifs or co-expression)

Confidence E, positive mode of regulation (386):
ABCC10, ACCS, ACSF3, ACTMAP, ACTR5, AKAP8, ALKBH4, ALKBH6, AMDHD2, ANAPC2, ANAPC5, ANKMY1, AP1G2, AP5Z1, ARFGAP1, ARFRP1, ARHGAP27, ARHGEF1, ARHGEF11, ARHGEF18, ARID3B, ARL16, ARRDC1, ASB6, ATF6B,
ATP13A1, B4GALT7, BAP1, BCS1L, BRAT1, BRD9, BRF1, BRPF1, C15orf62, C1orf159, C2orf92, CACTIN, CAPN10, CAPN12, CASP2, CC2D1B, CCDC137, CCDC142, CCDC157, CCDC57, CCNL2, CDK5RAP1, CDK9, CHFR, CIAO1,
CIAO3, CLBA1, CLCN2, CLCN7, CLK2, CMTR1, COASY, COMMD4, COPS7B, COQ4, CORO7, COX19, CRAMP1, CRIPAK, CROCC, CRYGS, CTNS, CUL9, CYP2R1, CYSRT1, DCAF15, DDX41, DEF8, DENND6B, DEPDC5,
DFFB, DGCR8, DHX16, DHX38, DIDO1, DMAP1, DNAH1, DPP9, DUSP28, E4F1, EGLN2, EIF2B1, EME2, ENOSF1, EOLA1, ERCC3, ERCC5, ERMARD, ERVW-1, ESS2, EWSR1, EXOC3, EXOC7, FAAP100, FAM53B,
FANCD2, FBXL12, FBXL19, FBXL8, FBXO10, FBXO41, FBXW8, FCSK, FER1L5, FHIP1B, FUS, GAA, GAK, GALNS, GATD1, GGA1, GGA3, GHRL, GIGYF1, GLI4, GLYCTK, GMIP, GORASP1, GPHRB, GRIN2C,
GRIPAP1, GRK2, GRM2, GSTK1, GTF3C2, GTPBP3, H6PD, HECTD3, HGS, HNRNPA1L2, HPS1, HTT, IDUA, IFFO1, IKBKB, IQCC, IQCE, KATNB1, KATNIP, KCNAB3, KCTD13, KLHDC4, KMT2B, KRI1, L3MBTL1,
LAS1L, LAT, LBHD1, LDB1, LEMD2, LMF1, LMF2, LRCH4, LRRC14, LRRC56, LSM8, LTB4R, LTB4R2, LTO1, MAEA, MAN1B1, MAN2C1, MAPK8IP3, MAU2, MBD1, MBD6, MC1R, MCRS1, MED23, MEN1,
METTL17, MFSD12, MFSD8, MIGA2, MKNK1, MMS19, MOGS, MORN3, MPPE1, MROH1, MSH5, MST1, MTA1, MTHFSD, MTMR14, MTX1, MUTYH, MYBBP1A, NADSYN1, NAGPA, NAXD, NBPF12, NCBP3, NDOR1, NDST2,
NDUFV1, NEIL1, NEK8, NELFB, NEURL4, NFATC2IP, NOC2L, NPEPL1, NRDE2, NUDT18, NUP43, OGFOD2, OXLD1, PARP15, PARP8, PASK, PCGF3, PDCD6, PFAS, PGAP3, PIAS3, PICK1, PIF1, PIGG, PLD2,
PLEKHG5, PNKP, PNMA3, POLE, POLM, POM121, PPIL2, PPP6R2, PROSER1, PRSS27, PTCD1, PTPN18, RAB4B, RAD9A, RECQL5, RETREG3, RGL4, RHOT2, RIPK3, RNF220, RNF224, RNF31, RNF44, RPAIN, RTEL1-TNFRSF6B,
RTL10, RUSF1, SCAMP4, SCRIB, SETD4, SETD6, SETDB1, SFI1, SFSWAP, SFXN5, SGSH, SGSM2, SH2B1, SH3BP5L, SIN3B, SIRT7, SKIC2, SLC12A9, SLC25A45, SLC26A1, SLC35A4, SLC35E3, SLC35H1, SLC38A7, SLC9A5,
SLC9A8, SLX4, SMARCD1, SMUG1, SNAPC4, SNX15, SNX8, SP140L, SPDYE3, SPG7, SPNS1, SPPL2B, SPSB3, SSH2, STK11IP, STK25, STRADA, SUGP1, SULT1A3, SYMPK, SZT2, TAF1C, TAF6L, TAOK2, TARBP2,
TARS2, TBC1D10C, TCF25, TECPR1, TEKTIP1, TELO2, TEN1-CDK3, TEPSIN, TMEM256-PLSCR3, TMEM86B, TMUB2, TNFRSF14, TNPO2, TOM1L2, TRAPPC14, TRIM11, TRIM41, TRIM56, TRIM62, TRIM66, TRMT2A, TRMU, TSC2, TSNARE1, TSSK4,
TTC31, TUBGCP2, TUBGCP6, TYK2, UBTF, ULK3, UNC5CL, UNKL, USP19, USP20, UVSSA, VMAC, VPS16, VPS33B, VPS39, VPS52, WDR24, WDR37, WDR55, WDR73, WRAP73, WWP2, XPNPEP3, ZDHHC6, ZFP41,
ZFYVE27, ZFYVE28, ZGPAT, ZMIZ2, ZNF133, ZNF142, ZNF169, ZNF18, ZNF205, ZNF212, ZNF276, ZNF282, ZNF284, ZNF3, ZNF316, ZNF324, ZNF335, ZNF345, ZNF408, ZNF500, ZNF512B, ZNF517, ZNF530, ZNF587, ZNF646,
ZNF662, ZNF696, ZNF7, ZNF736, ZNF740, ZNF746, ZNF75D, ZNF783, ZNF839, ZSCAN25, ZXDC

Transcription factor: ZNF707 (zinc finger protein 707)
